# hereditary systemic amyloidosis 1

Organism: Rattus norvegicus
Source: Rat Genome Database disease ontology annotations
Evidence codes: ISO sequence orthology; ISS sequence or structural similarity

An amyloidosis that is characterized by a loss of sensation in the extremities, cardiomyopathy, nephropathy, vitreous opacities, and CNS amyloidosis resulting from abnormal deposits of amyloid protein in the body's organs and tissues and has material basis in autosomal dominant inheritance of mutations in the TTR gene.

Genes annotated directly (2):
- Pkp2 (plakophilin 2): ISO from ClinVar PMID:25351510
- Ttr (transthyretin): ISO from OMIM; ISO from ClinVar PMID:10036587; ISO from ClinVar PMID:29883834; 2 more

Identifier: DOID:0050638
Synonyms: amyloidogenic transthyretin amyloidosis; ATTR amyloidosis; ATTRm amyloidosis; Corino de Andrade's disease; familial transthyretin amyloidosis; familial transthyretin cardiac amyloidosis
Parent terms: is a autosomal dominant disease; is a heart disease; is a Familial Amyloid Polyneuropathies
